Organism: Aspergillus nidulans FGSC A4
Source: Gene Ontology annotations
Aspect: molecular function
Evidence codes: IBA biological aspect of ancestor; IEA electronic annotation; IMP mutant phenotype

Genes annotated directly (1):
- stcW: enables, IMP PMID:8643646; IBA; IEA

Genes annotated directly: enables, IEA (116):
- ANIA_05546 (uncharacterized protein)
- ANIA_10950 (cytochrome P450)
- ANIA_00338 (protein CYP680A1)
- ANIA_10776 (cytochrome P450)
- ANIA_08184 (protein CYP653A1)
- ANIA_08919 (protein CYP540A2)
- ANIA_05335 (protein CYP5120B1)
- ANIA_08141 (protein CYP5073A1)
- ANIA_08530 (protein CYP68L1)
- ivoC
- ANIA_03253 (protein CYP649A1)
- fmaG (protein CYP620D1)
- ANIA_06018 (FAD-dependent oxidoreductase)
- ANIA_01794 (protein CYP682D1)
- ANIA_05028 (protein ppoC)
- ANIA_08952 (protein CYP676A1)
- ANIA_10479 (cytochrome P450)
- ANIA_03497 (protein CYP623B2)
- ausM
- ANIA_07399 (protein CYP663A1)
- ANIA_08250 (protein CYP647A1)
- ANIA_09030 (protein CYP683A1)
- stcB
- asqG
- ANIA_07969 (protein CYP674A1)
- apdB
- alnD
- ANIA_10101 (uncharacterized protein)
- ANIA_08338 (protein CYP671A1)
- ANIA_08615 (protein CYP677A1)
- ANIA_07522 (protein CYP65T1)
- ANIA_00459 (protein CYP578C1)
- ANIA_02706 (putative cytochrome CYP56B1)
- ppoA
- ANIA_10259 (cytochrome P450)
- ANIA_02320
- ANIA_02727 (protein CYP665A1)
- COQ7
- ANIA_01901 (sterol 14-demethylase pdmA)
- ANIA_04117 (protein CYP660A1)
- ANIA_09210 (protein CYP662A1)
- ANIA_06320 (protein ppoB)
- ANIA_03275 (protein CYP567E1)
- ANIA_08139 (protein CYP652A1)
- ANIA_03256 (protein CYP648A1)
- ANIA_03349 (protein CYP659A1)
- ANIA_02347 (uncharacterized protein)
- ANIA_08358 (protein CYP530A3)
- ANIA_01623 (NAD(P)/FAD-dependent oxidoreductase)
- ANIA_06835 (protein CYP505A8)
- ANIA_00606 (protein CYP5076A1)
- erg5 (C-22 sterol desaturase)
- stcF
- ausI
- ANIA_08309 (protein CYP682B1)
- ANIA_08283 (sterol 14-demethylase cyp51B)
- ANIA_07359 (protein CYP5078A3)
- ANIA_07772 (protein CYP5080B1)
- ANIA_08437 (protein CYP5125A1)
- ANIA_10647 (cytochrome P450)
- ANIA_09313 (protein CYP58D1)
- ANIA_02576 (LLM class flavin-dependent oxidoreductase)
- ANIA_10028 (cytochrome P450)
- ANIA_05553 (protein CYP5080D1)
- ANIA_01601 (protein CYP620E1)
- ANIA_10811 (cytochrome P450)
- ANIA_01703 (cytochrome P450)
- stcL
- ANIA_09214 (protein CYP550B2)
- ANIA_08378 (FAD-dependent oxidoreductase)
- ANIA_08078 (protein phacA)
- ANIA_01087 (protein CYP578B1)
- ANIA_09296 (protein CYP535D1)
- ANIA_10435 (uncharacterized protein)
- ausR
- ANIA_01737 (protein CYP567C1)
- ANIA_11192 (cytochrome P450)
- ANIA_06787 (protein CYP682C1)
- ANIA_02610 (protein CYP566C1)
- ANIA_10389 (cytochrome P450)
- ANIA_10704 (cytochrome P450)
- ANIA_08004 (protein CYP541B1)
- ANIA_11142 (cytochrome P450)
- ANIA_01884 (protein CYP617D1)
- ANIA_08905 (protein CYP537B1)
- cicH
- ANIA_08140 (FAD-dependent oxidoreductase)
- ANIA_01786 (FAD-dependent oxidoreductase)
- ANIA_07066 (protein CYP670A1)
- ANIA_02596 (protein CYP646A1)
- ANIA_06485 (protein CYP678A1)
- asqL
- ANIA_08438 (protein CYP658A1)
- ANIA_10887 (cytochrome P450)
- ANIA_05478 (uncharacterized protein)
- ANIA_06414 (protein CYP62C1)
- ANIA_07881 (protein CYP548C1)
- ANIA_03281 (protein CYP567D1)
- ANIA_06101 (protein CYP671B1)
- ANIA_05837 (protein CYP630B2)
- ANIA_07773 (protein CYP573A3)
- ANIA_09004 (LLM class flavin-dependent oxidoreductase)
- ANIA_02040 (protein CYP552A2)
- ANIA_03225 (protein CYP631B1)
- ANIA_03609 (protein CYP681A1)
- stcS
- ANIA_06434 (protein CYP672A1)
- ANIA_09007 (protein CYP548D1)
- ausG
- ANIA_04643 (protein CYP675A1)
- ANIA_08510 (uncharacterized protein)
- ANIA_10613 (cytochrome P450)
- ANIA_05433 (protein CYP673A1)
- ANIA_01397 (protein phacB)
- ANIA_05665 (protein CYP531D2)
- ANIA_01598 (protein CYP503B1)

Genes annotated directly: enables, IBA; IEA (14):
ANIA_06057 ANIA_02607 ANIA_07932 ANIA_09384 apdE ANIA_10617 ANIA_06321 ANIA_06407 ANIA_03272 ANIA_05360 ANIA_07131 ANIA_03917 ANIA_11220 ANIA_01748

Genes annotated directly: enables, IBA (59):
ANIA_05400 ANIA_06683 ANIA_10916 ANIA_04110 ANIA_07684 ANIA_09282 ANIA_09242 ANIA_02593 ANIA_01611 ANIA_07063 ANIA_03248 ANIA_08349 ANIA_06742 ANIA_10024 ANIA_08660 ANIA_08351 ausC ANIA_11035 ANIA_03139 ANIA_08591 ANIA_01881 ANIA_00586 ANIA_11089 ANIA_03043 ANIA_02558
ANIA_10948 ANIA_08537 ANIA_03392 ANIA_02653 ANIA_03235 ANIA_00027 ANIA_05421 ANIA_02605 ANIA_08757 ANIA_04151 ANIA_08898 ANIA_05260 mdpD ANIA_02629 ANIA_04576 ANIA_05338 ANIA_01129 ausB ANIA_10167 ANIA_08199 ANIA_10988 ANIA_08470 ANIA_05310 ANIA_07793 ANIA_08131
ANIA_03560 ANIA_01877 ANIA_09161 ANIA_03569 ANIA_07228 ANIA_08206 ANIA_00025 ANIA_02197 ANIA_03488

Further genes annotated to more specific terms (45):
- ANIA_09029 (uncharacterized protein)
- ANIA_00102
- ANIA_00918 (fatty acid alpha-hydroxylase)
- ANIA_10582
- ANIA_05054
- ANIA_02830 (sterol desaturase family protein)
- apdD
- ANIA_08801 (NAD(P)H-dependent flavin oxidoreductase)
- ANIA_08656 (aromatic ring-hydroxylating oxygenase subunit alpha)
- ANIA_07060 (uncharacterized protein)
- ANIA_04344 (uncharacterized protein)
- ANIA_06130 (uncharacterized protein)
- ANIA_05985 (inositol oxygenase)
- ANIA_03855 (NAD(P)H-dependent flavin oxidoreductase)
- ANIA_08592 (uncharacterized protein)
- bna4 (kynurenine 3-monooxygenase)
- ANIA_07418
- ANIA_00949 (sterol desaturase family protein)
- ANIA_08370 (uncharacterized protein)
- ANIA_04811 (NAD(P)H-dependent flavin oxidoreductase)
- ANIA_10814 (uncharacterized protein)
- ANIA_02075 (uncharacterized protein)
- ANIA_07251 (uncharacterized protein)
- ANIA_10084 (putative phenol 2-monooxygenase)
- sidA
- ANIA_05507 (uncharacterized protein)
- ANIA_05044 (uncharacterized protein)
- ANIA_03536
- sur2 (sphingosine hydroxylase)
- ANIA_08907 (sterol desaturase family protein)
- ANIA_05854 (NAD(P)H-dependent flavin oxidoreductase)
- ANIA_06973 (sterol desaturase family protein)
- ANIA_08435 (uncharacterized protein)
- ANIA_07415 (uncharacterized protein)
- ANIA_11187 (uncharacterized protein)
- ANIA_10952
- ANIA_08756
- ANIA_10842 (RHO alpha subunit C-terminal catalytic domain-containing protein)
- ANIA_06031
- ANIA_04120
- lia1
- ANIA_04268
- erg1
- COQ6
- ANIA_09275 (sterol desaturase family protein)

GO term: monooxygenase activity
Catalysis of the incorporation of one atom of molecular oxygen (O2) into the substrate and the reduction of the other atom of O2 to water.
Identifier: GO:0004497
Parent terms: is a oxidoreductase activity
Child terms with annotated genes: steroid hydroxylase activity (1); 3-demethoxyubiquinol 3-hydroxylase activity (1); oxidoreductase activity, acting on single donors with incorporation of molecular oxygen, incorporation of one atom of oxygen (internal monooxygenases or internal mixed function oxidases) (8); oxidoreductase activity, acting on paired donors, with incorporation or reduction of molecular oxygen, NAD(P)H as one donor, and incorporation of one atom of oxygen (40); oxidoreductase activity, acting on paired donors, with incorporation or reduction of molecular oxygen, reduced flavin or flavoprotein as one donor, and incorporation of one atom of oxygen (12); oxidoreductase activity, acting on paired donors, with incorporation or reduction of molecular oxygen, reduced iron-sulfur protein as one donor, and incorporation of one atom of oxygen (3); oxidoreductase activity, acting on paired donors, with incorporation or reduction of molecular oxygen, another compound as one donor, and incorporation of one atom of oxygen (9); deoxyhypusine monooxygenase activity (1); ornithine N5-monooxygenase activity (1); inositol oxygenase activity (1)
